Organism: Homo sapiens
Source: GenCC gene-disease validity submissions

Genes (5):
- MSH2 (mutS homolog 2): strong (autosomal dominant, Genomics England PanelApp)
- PMS2 (PMS1 homolog 2, mismatch repair system component): moderate (autosomal dominant, Genomics England PanelApp)
- FANCC (FA complementation group C): limited (autosomal dominant, Ambry Genetics)
- MSH6 (mutS homolog 6): strong (autosomal dominant, Genomics England PanelApp)
- MLH1 (mutL homolog 1): strong (autosomal dominant, Genomics England PanelApp)

Shown not to apply (1):
- RRAS2 (RAS related 2): no known disease relationship (unknown, Ambry Genetics)

Disease: ovarian cancer
Identifier: MONDO:0008170
